Organism: Homo sapiens
Source: Enrichr library Azimuth 2023
Set type: marker genes of a cell type
Resource: https://azimuth.hubmapconsortium.org/

Genes (9):
- ZDHHC14 (zDHHC palmitoyltransferase 14)
- NFIA (nuclear factor I A)
- SLC25A37 (solute carrier family 25 member 37)
- HBA1 (hemoglobin subunit alpha 1)
- CENPP (centromere protein P)
- HBG1 (hemoglobin subunit gamma 1)
- AFP (alpha fetoprotein)
- HBA2 (hemoglobin subunit alpha 2)
- ANK1 (ankyrin 1)

Gene list: Fetal Development-L2-Liver-Erythroblasts
